Structure: cephalic mesoderm
Species: Danio rerio
Database: Alliance of Genome Resources curated wild-type expression
Description: Mesoderm part of the head.
Identifier: ZFA:0005867
Parent terms: is a mesoderm; part of head
Aspect: zebrafish anatomy

Genes expressed here (5):
- pitx2 (paired-like homeodomain 2): (Segmentation:10-13 somites, RNA in situ) PMID:27821532
- sacs (sacsin molecular chaperone): (Pharyngula:Prim-5, RNA in situ) PMID:23280630
- tcf21 (transcription factor 21): (Segmentation:10-13 somites, RNA in situ) PMID:26255850; (Segmentation:14-19 somites, RNA in situ) PMID:26255850
- rgs2 (regulator of G protein signaling 2): (Pharyngula:Prim-5, RNA in situ) PMID:27979767
- foxm1 (forkhead box M1): (Pharyngula:Prim-5, RNA in situ) PMID:39761737
